Organism: Mus musculus
Source: Enrichr library WikiPathways 2016
Set type: genes taking part in a curated pathway
Resource: http://www.wikipathways.org/index.php/Download_Pathways

Genes (46):
Eef2, Eif3e, Eif4a2, Eif3a, Eif2b5, Eif4g3, Eif3j1, Eif2ak2, Eif4g2, Eif2b4, Eef2k, Eif5a, Eef1d, EIF2S3, Eif2ak3, Eif4e, Etf1, Eif2b3, Eif4b, Eif4a1, Eif2b1, Eif6, Paip1, Eif3b, Eif3g,
Eif2ak1, Eif3f, Eif4ebp3, Eef1a1, Eif5, Pabpc1, Eef1g, Eif4g1, Eif3h, Eif3c, Eif2s1, Eif1ax, Eef1a2, Eif4ebp1, Eif3d, Eif4h, Eif4ebp2, Eef1b2, Eif2s2, Eif3i, Eif2b2

Gene set: Translation Factors Mus musculus WP307
